# Sdad1

Organism: Mus musculus
Source: miEAA, miRTarBase mature

microRNAs (3):
mmu-miR-150-5p mmu-miR-3065-5p mmu-miR-5127
